GO term: intermembrane sphingolipid transfer
Species: Mus musculus
Database: Gene Ontology annotations
Description: The transport of sphingolipids between membranes in which a sphingolipid molecule is transported through an aqueous phase from the outer leaflet of a donor membrane to the outer leaflet of an acceptor membrane. This process does not require metabolic energy and can be either spontaneous or mediated by lipid transfer proteins (LTPs).
Identifier: GO:0120012
Parent terms: is a nitrogen compound transport; is a intermembrane lipid transfer
Aspect: biological process
Evidence codes: ISO sequence orthology

Genes annotated directly (1):
- Cert1 (ceramide transporter 1): involved in, ISO
